embryonic proventriculus inner layer
Drosophila melanogaster, Alliance of Genome Resources curated wild-type expression

Inner layer of the proventriculus of the embryo. It corresponds to the invaginated esophagus.

Identifier: FBbt:00005608
Parent terms: is a portion of tissue; is a anterior ectoderm derivative; part of embryonic proventriculus

Genes expressed here (61):
- Argl (Argininosuccinate lyase): (embryonic stage 14, RNA in situ); (embryonic stage 15, RNA in situ); 2 more
- Ccm3 (Cerebral cavernous malformation 3): (embryonic stage 13, RNA in situ); (embryonic stage 15, RNA in situ); 2 more
- CG10654 (uncharacterized protein): (embryonic stage 14, RNA in situ); (embryonic stage 13, RNA in situ); 2 more
- CG11147 (uncharacterized protein): (embryonic stage 13, RNA in situ); (embryonic stage 14, RNA in situ); 2 more
- CG11353 (uncharacterized protein): (embryonic stage 13, RNA in situ); (embryonic stage 16, RNA in situ); 2 more
- CG12104 (uncharacterized protein): (embryonic stage 15, RNA in situ); (embryonic stage 14, RNA in situ); 2 more
- CG12384 (uncharacterized protein): (embryonic stage 16, RNA in situ); (embryonic stage 14, RNA in situ); 2 more
- CG13806 (uncharacterized protein): (embryonic stage 14, RNA in situ); (embryonic stage 13, RNA in situ); 2 more
- CG13847 (uncharacterized protein): (embryonic stage 16, RNA in situ); (embryonic stage 15, RNA in situ); 2 more
- CG14830 (uncharacterized protein): (embryonic stage 14, RNA in situ); (embryonic stage 16, RNA in situ); 2 more
- CG17047 (uncharacterized protein): (embryonic stage 16, RNA in situ); (embryonic stage 15, RNA in situ); 2 more
- CG17786 (uncharacterized protein): (embryonic stage 16, RNA in situ); (embryonic stage 13, RNA in situ); 2 more
- CG30394 (uncharacterized protein): (embryonic stage 13, RNA in situ); (embryonic stage 16, RNA in situ); 2 more
- CG31036 (uncharacterized protein): (embryonic stage 16, RNA in situ); (embryonic stage 14, RNA in situ); 2 more
- CG31321 (uncharacterized protein): (embryonic stage 13, RNA in situ); (embryonic stage 14, RNA in situ); 2 more
- CG32694 (uncharacterized protein): (embryonic stage 15, RNA in situ); (embryonic stage 16, RNA in situ); 2 more
- CG4194 (uncharacterized protein): (embryonic stage 13, RNA in situ); (embryonic stage 15, RNA in situ); 2 more
- CG43333 (uncharacterized protein): (embryonic stage 15, RNA in situ); (embryonic stage 16, RNA in situ); 2 more
- CG5966 (uncharacterized protein): (embryonic stage 15, RNA in situ); (embryonic stage 13, RNA in situ); 2 more
- CG6051 (uncharacterized protein): (embryonic stage 13, RNA in situ); (embryonic stage 16, RNA in situ); 2 more
- CG9515 (uncharacterized protein): (embryonic stage 13, RNA in situ); (embryonic stage 16, RNA in situ); 2 more
- CG9518 (uncharacterized protein): (embryonic stage 13, RNA in situ); (embryonic stage 16, RNA in situ); 2 more
- cl (clot): (embryonic stage 16, RNA in situ); (embryonic stage 13, RNA in situ); 2 more
- Cog6 (Component of oligomeric golgi complex 6): (embryonic stage 14, RNA in situ); (embryonic stage 15, RNA in situ); 2 more
- CysRS (Cysteinyl-tRNA synthetase): (embryonic stage 13, RNA in situ); (embryonic stage 14, RNA in situ); 2 more
- cysu (Curly Su): (embryonic stage 16, RNA in situ); (embryonic stage 13, RNA in situ); 2 more
- Delta (delta): (embryonic stage 15, RNA in situ); (embryonic stage 14, RNA in situ); 2 more
- DnaJ-1 (DnaJ-like-1): (embryonic stage 16, RNA in situ); (embryonic stage 13, RNA in situ); 2 more
- eca (eclair): (embryonic stage 15, RNA in situ); (embryonic stage 14, RNA in situ); 2 more
- fkh (fork head): (embryonic stage 17, immunohistochemistry) PMID:14998929
- fng (fringe): (embryonic stage 16, RNA in situ); (embryonic stage 13, RNA in situ); 2 more
- fra (frazzled): (embryonic stage 15, RNA in situ); (embryonic stage 16, RNA in situ); 2 more
- Gfat2 (Glutamine:fructose-6-phosphate aminotransferase 2): (embryonic stage 15, RNA in situ); (embryonic stage 16, RNA in situ); 2 more
- GstD1 (Glutathione S transferase D1): (embryonic stage 13, RNA in situ); (embryonic stage 14, RNA in situ); 2 more
- Hmu (Hemomucin): (embryonic stage 15, RNA in situ); (embryonic stage 14, RNA in situ); 2 more
- Jheh2 (Juvenile hormone epoxide hydrolase 2): (embryonic stage 15, RNA in situ); (embryonic stage 16, RNA in situ); 2 more
- Lgr1 (Leucine-rich repeat-containing G protein-coupled receptor 1): (embryonic stage 13, RNA in situ); (embryonic stage 14, RNA in situ); 2 more
- Lis-1 (Lissencephaly-1): (embryonic stage 15, RNA in situ); (embryonic stage 14, RNA in situ); 2 more
- Mes2 (Mesoderm-expressed 2): (embryonic stage 15, RNA in situ); (embryonic stage 14, RNA in situ); 2 more
- Oatp33Eb (Organic anion transporting polypeptide 33Eb): (embryonic stage 13, RNA in situ); (embryonic stage 16, RNA in situ); 2 more
- odd (odd skipped): (embryonic stage 16, RNA in situ); (embryonic stage 13, RNA in situ); 2 more
- Osi14 (Osiris 14): (embryonic stage 16, RNA in situ); (embryonic stage 15, RNA in situ); 2 more
- Osi2 (Osiris 2): (embryonic stage 14, RNA in situ); (embryonic stage 16, RNA in situ); 2 more
- Phk-3 (Pherokine 3): (embryonic stage 14, RNA in situ); (embryonic stage 15, RNA in situ); 2 more
- Prx4 (Peroxiredoxin 4): (embryonic stage 15, RNA in situ); (embryonic stage 14, RNA in situ); 2 more
- Rcd6 (Reduction in Cnn dots 6): (embryonic stage 14, RNA in situ); (embryonic stage 16, RNA in situ); 2 more
- RpL3 (Ribosomal protein L3): (embryonic stage 13, RNA in situ); (embryonic stage 16, RNA in situ); 2 more
- ry (rosy): (embryonic stage 13, RNA in situ); (embryonic stage 15, RNA in situ); 2 more
- sand (sandman): (embryonic stage 16, RNA in situ); (embryonic stage 14, RNA in situ); 2 more
- scrib (scribble): (embryonic stage 15, RNA in situ); (embryonic stage 14, RNA in situ); 2 more
- Sec23 (Secretory 23): (embryonic stage 16, RNA in situ); (embryonic stage 13, RNA in situ); 2 more
- shg (shotgun): (embryonic stage 15, RNA in situ); (embryonic stage 16, RNA in situ); 2 more
- sob (sister of odd and bowl): (embryonic stage 15, RNA in situ); (embryonic stage 14, RNA in situ); 2 more
- speck (speck): (embryonic stage 16, RNA in situ); (embryonic stage 13, RNA in situ); 2 more
- SREBP (Sterol regulatory element binding protein): (embryonic stage 16, RNA in situ); (embryonic stage 14, RNA in situ); 2 more
- St1 (Sulfotransferase 1): (embryonic stage 15, RNA in situ); (embryonic stage 14, RNA in situ); 2 more
- tim (timeless): (embryonic stage 14, RNA in situ); (embryonic stage 16, RNA in situ); 2 more
- trol (terribly reduced optic lobes): (embryonic stage 15, RNA in situ); (embryonic stage 14, RNA in situ); 2 more
- Tsp (Thrombospondin): (embryonic stage 13, RNA in situ); (embryonic stage 15, RNA in situ); 2 more
- UK114 (UK114): (embryonic stage 13, RNA in situ); (embryonic stage 16, RNA in situ); 2 more
- wol (wollknaeuel): (embryonic stage 15, RNA in situ); (embryonic stage 16, RNA in situ); 2 more
